oxidoreductase activity, acting on the CH-CH group of donors
Caenorhabditis elegans, Gene Ontology annotations

Catalysis of an oxidation-reduction (redox) reaction in which a CH-CH group acts as a hydrogen or electron donor and reduces a hydrogen or electron acceptor.

Identifier: GO:0016627
Parent terms: is a oxidoreductase activity
Child terms with annotated genes: succinate dehydrogenase activity (6); dihydroorotate dehydrogenase activity (1); oxidoreductase activity, acting on the CH-CH group of donors, NAD or NADP as acceptor (22); oxidoreductase activity, acting on the CH-CH group of donors, oxygen as acceptor (7); oxidoreductase activity, acting on the CH-CH group of donors, quinone or related compound as acceptor (6); steroid dehydrogenase activity, acting on the CH-CH group of donors (3); oxidoreductase activity, acting on the CH-CH group of donors, with a flavin as acceptor (16)
Aspect: molecular function
Evidence codes: IEA electronic annotation

Genes annotated directly: enables, IEA (32):
- acox-1.6 (Acyl-coenzyme A oxidase)
- dhod-1 (Dihydroorotate dehydrogenase (quinone), mitochondrial)
- acdh-5 (medium-chain acyl-CoA dehydrogenase)
- acdh-11 (Acyl-CoA dehydrogenase family member 11)
- acox-1.4 (Acyl-coenzyme A oxidase acox-1.4)
- acdh-12 (Very long-chain specific acyl-CoA dehydrogenase, mitochondrial)
- sdha-2 (Succinate dehydrogenase)
- acdh-13 (Acyl-CoA dehydrogenase family member 9, mitochondrial)
- acox-1.2 (Acyl-coenzyme A oxidase acox-1.2)
- F54D5.7 (putative glutaryl-CoA dehydrogenase, mitochondrial)
- acox-3 (Acyl-coenzyme A oxidase acox-3)
- acdh-8 (medium-chain acyl-CoA dehydrogenase)
- dpyd-1 (Dihydropyrimidine dehydrogenase)
- srdf-2.2 (3-oxo-5alpha-steroid 4-dehydrogenase (NADP(+)))
- acdh-9 (Isobutyryl-CoA dehydrogenase, mitochondrial)
- acdh-1 (Short/branched chain specific acyl-CoA dehydrogenase, mitochondrial)
- acdh-3 (Short/branched chain specific acyl-CoA dehydrogenase, mitochondrial)
- acox-1.1 (Acyl-coenzyme A oxidase acox-1.1)
- acds-10 (Acyl-CoA dehydrogenase family member 11)
- ivd-1 (Isovaleryl-CoA dehydrogenase, mitochondrial)
- acdh-7 (Medium-chain specific acyl-CoA dehydrogenase, mitochondrial)
- acdh-10 (putative medium-chain specific acyl-CoA dehydrogenase 10, mitochondrial)
- srdf-2.1 (3-oxo-5alpha-steroid 4-dehydrogenase (NADP(+)))
- srdf-3 (Polyprenal reductase)
- sdha-1 (Succinate dehydrogenase)
- acdh-4 (Short/branched chain specific acyl-CoA dehydrogenase, mitochondrial)
- acox-1.5 (putative acyl-coenzyme A oxidase acox-1.5)
- acox-1.3 (Acyl-coenzyme A oxidase acox-1.3)
- ZK1251.3 (3-oxo-5alpha-steroid 4-dehydrogenase (NADP(+)))
- art-1 (putative very-long-chain enoyl-CoA reductase art-1)
- acdh-2 (Acyl-CoA dehydrogenase/oxidase N-terminal domain-containing protein;Acyl-CoA_dh_N domain-containing protein;Short/branched chain specific acyl-CoA dehydrogenase, mitochondrial)
- acdh-6 (putative acyl-CoA dehydrogenase 6)

Further genes annotated to more specific terms (19):
- F36A2.2 (tRNA-dihydrouridine(16/17) synthase)
- decr-1.3 (putative 2,4-dienoyl-CoA reductase 3)
- Y7A5A.1 (Delta(24)-sterol reductase)
- mecr-1 (Enoyl-)
- fasn-1 (Fatty acid synthase)
- mecr-2 (Enoyl-)
- Y37E11B.5 (tRNA-dihydrouridine(47) synthase)
- decr-1.2 (putative 2,4-dienoyl-CoA reductase decr-1.2)
- decr-1.1 (putative oxidoreductase F53C11.3)
- F39B2.3 (15-oxoprostaglandin 13-reductase)
- sdhb-1 (Succinate dehydrogenase)
- sdhd-1 (Putative succinate dehydrogenase)
- C45G9.2 (putative tRNA-dihydrouridine synthase-like protein C45G9.2)
- dhcr-7 (7-dehydrocholesterol reductase)
- M106.3 (Prostaglandin reductase 2)
- dus-2 (DRBM domain-containing protein)
- F48E8.3 (fumarate reductase (NADH))
- mev-1 (Succinate dehydrogenase cytochrome b560 subunit, mitochondrial)
- dhcr-24 (Delta(24)-sterol reductase;Delta(24)-sterol reductase homolog dhcr-24)
